GO term: immune response
Species: Drosophila melanogaster
Database: Gene Ontology annotations
Description: Any immune system process that functions in the calibrated response of an organism to a potential internal or invasive threat.
Identifier: GO:0006955
Parent terms: is a immune system process; is a response to stimulus
Child terms with annotated genes: organ or tissue specific immune response (12); cell activation involved in immune response (1); humoral immune response (62); innate immune response (218); immune response involved in response to exogenous dsRNA (2)
Aspect: biological process
Evidence codes: IBA biological aspect of ancestor; IDA direct assay; IEA electronic annotation; IEP expression pattern; IGI genetic interaction; IMP mutant phenotype; ISS sequence or structural similarity; TAS traceable author statement

Genes annotated directly (30):
- Gr28b (Gustatory receptor 28b): involved in, IMP PMID:19597539
- eater (eater): involved in, IMP PMID:24358857; IBA
- mir-964 (mir-964 stem loop): involved in, IGI with mir-962, mir-961, mir-959, mir-960 PMID:23122660; IEA
- Dredd (Death related ced-3/Nedd2-like caspase): involved in, IMP PMID:16858400
- p38b (p38b MAP kinase): involved in, IMP PMID:9584193; IEA
- mir-960 (mir-960 stem loop): involved in, IGI with mir-962, mir-961, mir-959 PMID:23122660; IEA
- dl (dorsal): involved in, IMP PMID:17032737; IEP PMID:7859742
- Dif (Dorsal-related immunity factor): involved in, IMP PMID:17032737; IMP PMID:24358857
- mir-963 (mir-963 stem loop): involved in, IGI with mir-962, mir-961, mir-964, mir-959 PMID:23122660; IEA
- 18w (18 wheeler): involved in, IEP PMID:9321392
- Thor (thor): involved in, IEP PMID:10811906; IMP PMID:10811906
- imd (immune deficiency): involved in, IMP PMID:10811906
- Rel (Relish): involved in, IEP PMID:10409696; IMP PMID:16858400
- Fadd (Fas-associated death domain): involved in, IMP PMID:12123572
- GNBP1 (Gram-negative bacteria binding protein 1): involved in, IEP PMID:10827089
- key (kenny): involved in, IMP PMID:16858400
- Vps16B (Vacuolar protein sorting 16B): involved in, IDA PMID:21282466
- mir-962 (mir-962 stem loop): involved in, IGI with mir-961, mir-959, mir-960 PMID:23122660
- Sr-CI (Scavenger receptor class C, type I): involved in, TAS PMID:10758400
- Tak1 (TGF-beta activated kinase 1): involved in, IMP PMID:14519762; IBA
- egr (eiger): involved in, IMP PMID:15562316; IEA; IBA
- mir-961 (mir-961 stem loop): involved in, IGI with mir-962, mir-959, mir-960 PMID:23122660; IEA
- Dlip3 (Dorsal interacting protein 3): involved in, IMP PMID:18538389
- p38a (p38a MAP kinase): involved in, IDA PMID:9584193; IEA
- PGRP-LA (Peptidoglycan recognition protein LA): involved in, IBA; ISS PMID:11106397
- Atf3 (Activating transcription factor 3): involved in, IMP PMID:22851689
- Vps33B (Vacuolar protein sorting 33B): involved in, IMP PMID:21282466
- PGRP-LC (Peptidoglycan recognition protein LC): involved in, IMP PMID:11912489; IMP PMID:15538387; IBA
- psidin (phagocyte signaling impaired): involved in, IMP PMID:17208189
- mir-959 (mir-959 stem loop): involved in, IGI with mir-962, mir-961, mir-960 PMID:23122660

Genes annotated directly: involved in, IBA (44):
- CG12111 (uncharacterized protein)
- CG14499 (uncharacterized protein)
- CG14500 (uncharacterized protein)
- CG14866 (uncharacterized protein)
- CG15358 (uncharacterized protein)
- CG15818 (uncharacterized protein)
- CG15861 (uncharacterized protein)
- CG4080 (uncharacterized protein)
- CG43055 (uncharacterized protein)
- CG43797 (uncharacterized protein)
- CG7763 (uncharacterized protein)
- CG8343 (uncharacterized protein)
- lectin-21Ca (lectin-21Ca)
- lectin-21Cb (lectin-21Cb)
- lectin-22C (lectin-22C)
- lectin-24A (lectin-24A)
- lectin-24Db (lectin-24Db)
- lectin-29Ca (lectin-29Ca)
- lectin-37Da (lectin-37Da)
- lectin-37Db (lectin-37Db)
- Lectin-galC1 (Galactose-specific C-type lectin)
- NimB1 (Nimrod B1)
- NimB2 (Nimrod B2)
- NimB4 (Nimrod B4)
- NimB5 (Nimrod B5)
- NimC1 (Nimrod C1)
- NimC2 (Nimrod C2)
- NimC3 (Nimrod C3)
- NimC4 (Nimrod C4)
- nw (narrow)
- PGRP-LB (Peptidoglycan recognition protein LB)
- PGRP-LD (Peptidoglycan recognition protein LD)
- PGRP-LE (Peptidoglycan recognition protein LE)
- PGRP-LF (Peptidoglycan recognition protein LF)
- PGRP-SA (Peptidoglycan recognition protein SA)
- PGRP-SB1 (Peptidoglycan recognition protein SB1)
- PGRP-SB2 (Peptidoglycan recognition protein SB2)
- PGRP-SC1a (Peptidoglycan recognition protein SC1a)
- PGRP-SC1b (Peptidoglycan recognition protein SC1b)
- PGRP-SC2 (Peptidoglycan recognition protein SC2)
- PGRP-SD (Peptidoglycan recognition protein SD)
- Sfp24F (Seminal fluid protein 24F)
- Takl1 (Tak1-like 1)
- tfc (triforce)

Further genes annotated to more specific terms (249):
Jon65Aii, RhoL, Eph, Rala, CG43336, Toll-7, SPE, kn, scaf, upd3, edin, Rab1, CG15293, hh, Mkp3, CG11664, CG31265, grim, CG42694, CecA1, CG33461, GNBP-like3, CG13318, Cdk12, CG18179,
CG33462, Vav, Duox, AGO2, Tep4, yip7, IKKepsilon, CG17477, BomS2, Jon66Ci, psh, cGlr1, Myd88, Dhc64C, eIF3f1, Cad99C, spz4, Taf11, CG5246, CG5909, CG6067, Pvr, Rab11, norpA, Jon99Ci,
CG8952, IM18, CG11842, CG6592, Rho1, Mtl, CG9377, CG14088, Dcr-2, Zir, spirit, Jon25Biii, Eb1, CG4815, CG30187, Anp, Rab26, CG12780, CecA2, Sarm, PPO2, PPO1, Mef2, CG43110, CG30323,
Cdk5, Glt, Tep3, BomS1, CG43125, smo, Atf-2, CG43742, AttC, CG13527, sphe, AttB, Jon99Fii, Stat92E, Cdk5alpha, Jon74E, pll, RhoGEF3, CtsK1, Jon65Ai, nur, AttA, BaraA1, NT1, CG33460,
spz, CG30286, CG40160, CG33465, dgrn, CG42259, CG5255, CG18223, aPKC, Shc, Hf, CG3088, Spn27A, lic, Ephrin, Tg, Pten, CG7542, Eig71Ee, BaraA2, Elp6, CG31326, Nrg, RhoBTB, bsk,
tub, Jon65Aiii, CG10472, Jon25Bii, ECSIT, CG5390, Herc4, CG9649, CG16710, He, Jon25Bi, POSH, CG15873, Tep1, Mtk, Drs, IBIN, CG10764, Jon99Fi, CG17475, Sp7, spz6, GNBP3, CG31219, Als2,
CG31269, CRIF, MP1, CG8870, CG31200, CG10477, LanA, CG30091, Erasp, ci, Sar1, CG45045, Flo2, Vps2, CG18180, CG9737, sphinx2, Tl, mask, Exn, CG10469, CG3505, CG34171, fon, CG30148,
BomS3, Dro, RhoU, Traf6, cGlr2, modSP, Sting, DptB, Sec5, grass, CG43124, CG11841, cact, DptA, Targ, Itgbn, DCTN1-p150, mbo, DCX-EMAP, CecC, CG10232, CG4650, BomBc1, Jon44E, CG43335,
hep, spz3, snk, IKKbeta, PPO3, Hayan, CG8329, Nplp2, Jon65Aiv, Rac2, Bbd, CG30098, CG18636, CG30283, Galphaq, eya, Rac1, CG31205, CG11529, CG18420, CG31199, Pli, sphinx1, CG4053, Tehao,
CG17572, CG18754, dia, Dark, Dso1, Dronc, betaCOP, CG34409, Jon99Cii, Cdc42, pkaap, Hml, Tep2, CG12133, CecB, Mekk1, CG30087, Jon66Cii, Dso2, CG11843, Def, GATAe, spz5, CG31220
